Compounds and their targets, DrugCentral
Organism: Burkholderia cenocepacia

tazobactam: Beta-lactamase (penB1; pIC50 6.3; enzyme)
